Organism: Homo sapiens
Source: Harmonizome dataset DisGeNET Gene-Phenotype Associations
Set type: phenotype
Association: gene-phenotype associations curated from genetic association studies
Measurement: genetic association by data aggregation from genome-wide association and other genetic association studies

Genes (19):
ADH1C, ATP6AP2, ATXN2, DCTN1, DNAJC6, GBA1, GLUD2, HSPG2, MAPT, MATR3, NR4A2, PODXL, POLG, SLC52A3, SNCAIP, SYNJ1, TBP, TK2, TRIM37

Gene list: Voice Fatigue
Link: https://www.disgenet.org/browser/0/1/0/C0241700
